Compounds and their targets, Probes & Drugs
Organism: Homo sapiens

PD179238: FPPS (biochemical pActivity 6.54)
PD179237: FPPS (biochemical pActivity 6.6)
PD179233: FPPS (biochemical pActivity 6.69)
PD179234: FPPS (biochemical pActivity 6.85)
PD179058: FPPS (biochemical pActivity 6.95)
PD179235: FPPS (biochemical pActivity 7.06)
AM-37: FPR-S1 (biochemical pActivity 5.68); GRPR (antagonist; biochemical pActivity 5.85)
PD070750: FPR1
AG-09/1: FPR1 (agonist; biochemical pActivity 5.6)
AG-11/03: FPR1 (agonist; biochemical pActivity 5.6)
compound 17b [PMID: 19639995]: FPR1 (agonist; biochemical pActivity 5.8; cellular pActivity 5.8); FPR2 (biochemical pActivity 6.22; cellular pActivity 6.22)
PMID22607879CR-(-)-5f: FPR1 (agonist; biochemical pActivity 6.0); FPR2 (agonist; biochemical pActivity 6.27)
gG-2p20: FPR1 (agonist; biochemical pActivity 6.25)
BMS-986235: FPR1 (agonist; biochemical pActivity 6.4; cellular pActivity 5.98); FPR2 (agonist; biochemical pActivity 8.3; cellular pActivity 7.68)
AG-14: FPR1 (agonist; biochemical pActivity 7.4)
Met-Met-Trp-Leu-Leu: FPR1 (agonist; biochemical pActivity 9.0)
T0080: FPR1 (antagonist)
SPINORPHIN: FPR1 (antagonist, partial agonist; biochemical pActivity 4.3); P2RX3 (allosteric modulator; cellular pActivity 10.32)
group E 1682-2106: FPR1 (antagonist; biochemical pActivity 5.3)
methionine benzimidazole 6: FPR1 (antagonist; biochemical pActivity 6.3; cellular pActivity 6.3)
diamide 7: FPR1 (antagonist; biochemical pActivity 6.5; cellular pActivity 6.4)
BVT173187: FPR1 (antagonist; biochemical pActivity 7.0)
ML048: FPR1 (antagonist; biochemical pActivity 7.0; cellular pActivity 5.85)
PD217994: FPR1 (biochemical pActivity 5.0)
PD217946: FPR1 (biochemical pActivity 5.3)
PD123367: FPR1 (biochemical pActivity 5.4)
PD217959: FPR1 (biochemical pActivity 5.4)
Boc-MLF: FPR1 (biochemical pActivity 5.6)
PD218937: FPR1 (biochemical pActivity 5.6)
PD243681: FPR1 (biochemical pActivity 6.5)
BMS-986331: FPR1 (biochemical pActivity 6.59; cellular pActivity 6.58); FPR2 (agonist; biochemical pActivity 9.3; cellular pActivity 9.28)
HCH6-1: FPR1 (biochemical pActivity 6.75; cellular pActivity 6.35)
PD133045: FPR1 (cellular pActivity 5.3)
FPR2 agonist 2: FPR1 (cellular pActivity 5.32); FPR2 (cellular pActivity 6.74)
FPR2 agonist 3: FPR1 (cellular pActivity 5.96); FPR2 (cellular pActivity 7.18)
BOC2: FPR1 (cellular pActivity 6.17)
PD133044: FPR1 (cellular pActivity 6.22); FPR2 (cellular pActivity 7.22)
WKYMVM: FPR1 (cellular pActivity 6.3); FPR3 (cellular pActivity 8.0); FPR2 (biochemical pActivity 10.15; cellular pActivity 9.0)
FPR1 antagonist 1: FPR1 (cellular pActivity 7.16)
PD133338: FPR2
